Organism: Homo sapiens
Source: Harmonizome dataset NURSA Protein Complexes
Set type: protein complex
Association: protein-protein complex associations by identification of protein in complex recovered using IP-MS
Measurement: protein complex by immuno-precipitation followed by mass spectrometry

Genes (180):
LRCH1, EEF1A2, DSG1, RFC1, DSP, SYCP2, U2AF2, HSPA5, RFC5, RPS8, PCMT1, DYNC1H1, RPL7A, PDHX, BABAM2, RFC4, RPLP1, HSPA6, CLTCL1, PCBP1, SNRPE, GAR1, EEF1G, VIM, RFC3,
TOP2A, SF3B1, WTAP, TRIM28, RPLP0, EIF4A2, HNRNPK, CINP, TOP2B, POLR1A, RBM15, CFAP69, NAT10, DIDO1, HRNR, PKP1, DHX15, CPSF6, RPL14, U2AF1, NOLC1, ANAPC7, RPS24, ANAPC1, PDIA6,
SNRPN, PRDX2, TAF6, SF3A1, SCYL2, POLR1B, RAD18, ELOB, DDX50, RPS27A, RIF1, SNU13, LONP1, POLR1C, YWHAE, NOP56, HDAC1, RPL35, CDC27, ANAPC5, RPL5, PDHB, DCTD, SETD2, NAGPA,
S100A7, XRCC6, RPL10, RPL24, TOP1MT, RPL15, RUVBL2, RPL22, SNRNP200, ELOA, HSPB1, DLST, DCD, DDB1, DLD, KIF23, AFG2A, RASGRF1, RPS6, EXOSC6, S100A9, DOCK7, TPR, TAF1L, RPL18P4,
HSPA8, HNRNPH2, TUBB, NOL4L, RPL31, RPL10A, HSP90AA1, HSP90AB1, HSPA9, RPL11, MKI67, CDC16, PDHA1, ANAPC2, KARS1, HSPA1L, CRBN, OSBPL3, IRS2, PWP2, TBL3, PUF60, NADK2, RPL27A, TOP1,
RPLP2, H4C16, CDC23, ACTB, DBT, DDX21, PRKDC, CEP44, RUVBL1, NUCLEOLIN, MDC1, AFG2B, RBM45, MTREX, NHP2, NPM1, DDX5, ANAPC10, RPS16, TUBA1B, SF3B3, NOL11, MARS1, YWHAG, LMNA,
KDM1A, HNRNPR, WNK4, LINC01559, PARP1, SMARCA5, NUMA1, NUDT21, CHD4, HSPA1B, EXOSC10, H2AC8, DARS1, DDX17, RPL23A, H1-3, DKC1, WNK1, HNRNPU, DHX9, KIF11, RYR3, FLNA, DLAT, TUBAL3,
H2BC10, GAPDH, AIRIM, TUBA3E, EEF1A1

Gene set: BL4827 (CEP350)
